# ZNF761 (zinc finger protein 761)

Organism: Homo sapiens
Source: ChEA3 tissue library, hematopoietic
Content: genes co-expressed with the factor in samples of this tissue

Co-expressed genes (300):
RP11-335E14.1, RP11-158L12.2, RARRES2P11, RP11-313J2.1, RP11-801G16.2, ZNF808, MPHOSPH9, RP13-638C3.6, EEF1DP3, RASGEF1B, DNAAF8, VN1R38P, CLDN2, ASB10, AC096921.2, PSD2, RP11-162A12.3, RP11-488L18.3, EPGN, CH17-39B16.2, RNF151, ZNF234, RP4-669P10.19, CYP2U1, ZBTB10,
MICAL2, USP24, ART1, SHPRH, SYNM, RP11-1023L17.1, RRN3P1, RPS4XP14, GART, AGBL2, GDF10, SRSF6, AC024937.2, ZNF29P, AE000659.41, DSE, ZNF383, RP11-140L24.3, XXBAC-B444P24.10, RP11-564P9.1, RP1-13D10.3, TRIM45, RP4-620E11.4, ZZZ3, RP11-1094M14.8,
RP11-314A20.1, RP11-349G13.3, CRYBA4, HSP90AB4P, PSMC1P5, RP3-406A7.5, SDR42E1, OR7E14P, MRPS18C, RP11-647O20.1, CTC-543D15.1, MRPL22P1, SH3GL1P1, LINC00328-2P, SMURF2P1, RPL23AP84, RP11-241I20.5, RP11-57K17.1, RP11-111H13.1, FNDC9, RP11-780M14.1, NOL10, RP11-681L4.1, AC004987.9, RP11-504P24.3,
RP11-82K18.2, UIMC1, RP11-807E13.2, TRMT10B, MRPL37P1, CSNK1G1, SDHAP3, ELOCP31, EXPH5, MAPK1IP1L, CTD-2540L5.9, ANG, POU3F2, PDCD4, NPFFR1, FBXO46, ODAPH, CA13, RP11-597G23.1, RAB14, GCLC, CTC-571O20.1, RERG, KCNK3, IFT25,
RMP64, SLC29A4, GPR171, AC092933.4, ZNF765, FBXW10, RPL21P28, KCTD19, FBXO27, RP11-642D6.1, TRIM24, IL17B, PRELP, OSBPL10, AVPR1B, ZNF613, SPIB, SRP68P1, SLC28A2, XKR3, NFE2L3P1, MBL1P, TMEM130, COL4A3, DBF4B,
CDC50CP, TMEM78, CEP15, LRTOMT, RP11-453E17.4, CTD-2311M21.2, XKRY, CEP126, CEACAM19, AC004938.5, DOCK7, POU5F2, GSTZ1, HAP1, GCNT1, SGTB, KCNC4, RP11-455G16.1, MTCO3P11, ACOT8, FXYD6, PRR27, AC009299.5, KLC3, LYRM4,
NBPF5P, CHST6, SLC7A14, MKRN9P, ANKRD36, RP11-460I13.6, AFG1L, ZNF793, TNNI1, USHBP1, SERINC5, DFFB, ZNF850, SEC13P1, NAP1L6P, SLC30A2, NUGGC, RAB3C, AMD1P4, ANKS4B, CAGE1, ZNF843, MTCYBP32, C15orf61, AC092881.1,
FFAR1, RP13-198D9.4, ZNF250, CGN, DMC1, ZNF610, ANGPT4, HSPE1P27, DLEU1, PLAGL1, TMTC3, ZNF211, RP11-514P8.7, KLK11, RP11-382D8.5, MAP7D3, NR1H3, RP3-340H11.2, KIR3DX1, CBY3, ADAMTS4, ASB18, GP2, CTD-3116E22.6, AMZ1,
HES2, RPS19P3, DRAXIN, AC073063.10, LEP, RP11-428G5.7, GGT6, PSMD12, BTF3P12, MT-CYB, PDE4C, NPHP1, ZNF774, SCIN, LYRM7, RP5-961K14.2, NDUFV2P1, ARL6IP6, KCNE4, HNRNPA1L3, NOL11, LIN54, Z97634.3, PRKN, SRP68P2,
CIT, KLHL28, RFTN2, ZFP14, GTF2IP7, CTD-2562G15.2, RPP14, SCN3B, SDCBPP1, CA5A, ZMAT3, UNC45B, TCF23, RP11-557F20.2, TRPV3, CTRC, ACTG1P24, AC073065.3, MRPS33P2, CFAP251, HUNK, RPL18AP17, CHRNB4, RNF207, RP11-113D6.10,
MRPL49P1, ZBTB8OSP2, TACC2, GTPBP8, AC090625.1, TMEM267, DBP, DFFA, GPC2, RP11-16E23.4, MYO5C, EID2B, GALNT9, ANKRD13C, METTL21EP, SLC25A21, LGSN, APOOL, PHB1P20, SCLT1, TMEM191C, VSNL1, MOGAT3, DTNA, EEF1B2P3,
RPGRIP1L, SBNO1, IGSF1, RGS13, UBE3A, LILRA4, AC009967.3, COX7BP1, RP11-712L6.8, P2RX5-TAX1BP3, OSBPL6, ANKK1, PLPP1, RP11-503N18.5, LGI1, ZNF286B, PLA2G4D, PMCHL1, CTD-3035D6.1, DACT3, XKR4, C6orf163, MSH4, ZNF382, FTLP6
